Ornithine Aminotransferase Deficiency (OAT Deficiency)
Mus musculus, SMPDB, Enrichment Map gene sets

Identifier: SMP0000363
Note: members projected from human orthologs

Genes (20):
P4ha3, Nos1, Prodh, Ass1, Aldh4a1, Ckb, Otc, Pycr2, Got1, Dao, Gatm, Glud1, Rars2, Slc25a15, Cps1, Gamt, Eprs1, Asl, Oat, Arg1
